Organism: Xenopus tropicalis
Source: Gene Ontology annotations
Aspect: biological process
Evidence codes: IBA biological aspect of ancestor

Genes annotated directly (1):
- mtm1 (myotubularin 1): involved in, IBA

GO term: muscle cell cellular homeostasis
The cellular homeostatic process that preserves a muscle cell in a stable functional or structural state.
Identifier: GO:0046716
Parent terms: is a cellular homeostasis
